# nuclear inner membrane

Organism: Candida parapsilosis CDC317
Source: Gene Ontology annotations
Aspect: cellular component
Evidence codes: IEA electronic annotation

The inner, i.e. lumen-facing, lipid bilayer of the nuclear envelope.

Genes annotated directly (1):
- CPAR2_600670 (uncharacterized protein): located in, IEA

Identifier: GO:0005637
Synonyms: inner nuclear membrane; nucleus inner membrane
Parent terms: is a organelle inner membrane; is a nuclear membrane
